Organism: Mus musculus
Source: miEAA, GO Annotations indirect mature

microRNAs (21):
- mmu-miR-466i-5p
- mmu-miR-466j
- mmu-miR-495-3p
- mmu-miR-741-3p
- mmu-miR-297b-5p
- mmu-miR-466d-5p
- mmu-miR-3065-5p
- mmu-miR-30e-5p
- mmu-miR-210-3p
- mmu-miR-1192
- mmu-miR-466l-5p
- mmu-miR-466n-5p
- mmu-miR-324-3p
- mmu-miR-466h-5p
- mmu-miR-466m-5p
- mmu-miR-297c-5p
- mmu-miR-696
- mmu-miR-17-5p
- mmu-miR-297a-5p
- mmu-miR-669m-5p
- mmu-miR-466k

microRNA set: regulation of semaphorin-plexin signaling pathway (GO:2001260)
